heat sensitivity: increased (glycerol)
Saccharomyces cerevisiae S288C, Saccharomyces Genome Database phenotype annotations

Parent terms: is a heat sensitivity: increased

Genes whose perturbation gives this phenotype (1):
- OXA1 (membrane insertase OXA1): conditional, classical genetics, nonfermentable carbon source | elevated temperature (37°C) PMID:22846909
